# ATIC

Organism: Homo sapiens
Source: miEAA, miRTarBase mature

microRNAs (38):
- hsa-miR-4293
- hsa-miR-93-3p
- hsa-miR-4786-5p
- hsa-miR-616-5p
- hsa-miR-339-5p
- hsa-miR-6732-3p
- hsa-miR-6895-3p
- hsa-miR-372-5p
- hsa-miR-6809-3p
- hsa-miR-576-5p
- hsa-miR-6818-3p
- hsa-miR-9500
- hsa-miR-1249-5p
- hsa-miR-1323
- hsa-miR-6515-5p
- hsa-miR-593-3p
- hsa-miR-10b-5p
- hsa-miR-548o-3p
- hsa-miR-4802-5p
- hsa-miR-371b-5p
- hsa-miR-4799-5p
- hsa-miR-3682-3p
- hsa-miR-3184-3p
- hsa-miR-6849-3p
- hsa-miR-5699-3p
- hsa-miR-6797-5p
- hsa-miR-371a-5p
- hsa-miR-130b-5p
- hsa-miR-10a-5p
- hsa-miR-4684-5p
- hsa-miR-1180-3p
- hsa-miR-4645-3p
- hsa-miR-520d-3p
- hsa-miR-942-5p
- hsa-miR-373-5p
- hsa-miR-4753-3p
- hsa-miR-4421
- hsa-miR-4263
